# ZNF710 (zinc finger protein 710)

Organism: Homo sapiens
Source: ChEA3 tissue library, ovary
Content: genes co-expressed with the factor in samples of this tissue

Co-expressed genes (300):
PCNX3, NOTCH1, VPS51, PREX1, STAB1, GAK, LRP5, MED16, VEGFB, PRMT2IP, WDR24, RARA, GRK2, DNAJC5, NPEPL1, ARVCF, NCOR2, PNPLA6, MIB2, TTYH3, LRPAP1, TNFRSF1A, ANKRD13D, ZNF618, B4GALT7,
ANAPC2, TNK2, OBSCN, LLGL1, RPTOR, SGSH, CSK, MYO9B, ATP13A1, D2HGDH, PARP10, KDM4B, SNED1, VWF, TSC2, AKT1, NEURL4, PLXND1, PKD1P1, RP11-1212A22.1, RXRA, PACS2, TIMM29, RAI1, HCFC1,
MEGF6, FCGR2A, SBF1, FURIN, ABCA2, WDR13, INTS1, FOXO3B, CIAO3, SPTBN2, EFEMP2, SH3TC1, AHDC1, CICP14, CTBP1, MAU2, PTPN23, ADCY7, PRICKLE3, RNH1, CORO7, AP2A2, FOXK1, ABTB1, CORO1B,
BRF1, SETD1B, DNAAF5, DTX2P1, DAB2IP, TCF3, EHMT1, LRP3, WFS1, RHBDF1, CTD-2192J16.24, ACTR1B, CYBC1, MXD4, ASPNAT, AMDHD2, DGKA, RNF44, ZSCAN25, HDAC4, JAG2, MEF2D, LRP1, IRF2BPL, TBC1D22A,
ZNF75A, TMC5, ADGRA2, TBC1D10C, PLXNB2, RABEP2, ADAMTS10, ARID1A, BRD4, CASKIN2, TYMP, MLLT6, REXO1, PKD1P6, PLXNA1, GMPPB, IGF2, NISCH, ZDHHC8, VPS18, RUSF1, UNKL, TNFRSF14, TNFRSF25, RNPEPL1,
LTBP3, AC127070.1, HSPA7, TELO2, ARHGEF17, TLE5, NOTCH3, CSKMT, ZMIZ1, FBXL14, MYO1G, CELSR1, CTC1, CEP170B, TLE3, PHRF1, IDUA, SBNO2, AKNA, TMEM39B, PASK, ULK1, SHANK3, JMJD4, PIGQ,
RBM14-RBM4, ARHGEF10L, USP20, CREBBP, SLC12A7, INF2, CTDP1, ABHD8, CTDSP1, TNRC18, MAP1S, PTPRS, TBCD, TYK2, FAM20C, ZNF335, GLIS2, ELL, BTBD2, PRKD2, CCDC88C, NRROS, CACFD1, IKBKG, BCL9L,
RP5-877J2.1, PGS1, JMJD7-PLA2G4B, PPP2R3B, MGAT3, HDAC5, MAPK9, KMT2D, GIGYF1, CARD9, LIMS2, RAPGEF1, DGKQ, NAA60, NDUFV1, GMIP, KLHL21, FBLN2, MN1, METTL13, GAS1, ARHGAP45, MICALL2, TMEM129, HS6ST1P1,
KLHL26, RBM38, LMTK1, CPNE1, CD93, TMEM204, IFT140, DOCK6, SIPA1, DENND4B, PML, ABHD16B, RAD9A, DCAF15, RP11-603B24.2, KLHL25, PRR12, HDAC10, ITGB2, DGKZ, ATN1, ACACB, KMT2B, TSPAN9, ANAPC5,
JAK3, NLRC5, LDB1, SDHAP2, SCAMP4, SLC26A1, PGAP6, TEDC1, RAB43, NOL4L, MAST3, FZR1, ACAP3, EHMT2, CCM2, MOB2, VASH1, FMNL3, SHISA5, MINK1, XAB2, SCAP, NBEAL2, SLC16A13, TMEM175,
AC016739.2, SLC45A4, ERF, LRRC56, RP11-188C12.2, UNC5B, RP11-20I23.1, SRCAP, AP2A1, PTDSS2, MNT, RAB11B, TNS2, MTCL2, CXXC1, COPE, TCEA2, TRAPPC12, WDR86, PDGFRB, ZC3H4, CDC5L, SH2D3C, VWA1, PKN1,
PLXNB1, ATP2A3, ARFGAP1, FAM180B, WDR90, CCDC85C, WDR6, NACC2, ABCD1, ZNF512B, VASN, CRB2, HHIPL1, SYNPO2L, FAAP100, FBRS, ADAM8, TRMT61A, PHLDB1, NHERF2, ARHGAP4, KCNT1, RHOH, PLEKHG5, NPHP4
